Gene list: ZNF518A
Species: Homo sapiens
Database: Harmonizome dataset Pathway Commons Protein-Protein Interactions
Description: zinc finger protein 518A. The protein encoded by this gene is a member of the krueppel C2H2-type zinc finger protein family. The encoded protein contains five zinc fingers and is likely a nuclear transcriptional regulator. Several transcript variants encoding two different isoforms have been found for this gene. [provided by RefSeq, Jun 2013] (NCBI Entrez Gene Database, 9849)
Link: http://www.ncbi.nlm.nih.gov/gene/9849
Set type: interacting protein
Association: protein-protein associations from low-throughput or high-throughput protein-protein interaction data
Measurement: association by data aggregation

Genes (85):
ZNF483, PPP2CB, SCAI, ZMYM3, UBC, DSN1, ZNF724, TRIM28, PPP2CA, MIS12, ZNF552, ZNF688, NSL1, INCENP, PRR14, ZNF569, TIMM50, ZNF227, CHAMP1, RLF, ATF7IP, ZNF8, CDCA8, ZNF302, CHAF1B,
ZNF324B, RPL26, ZNF195, MAU2, RBBP4, SGO1, KPNA4, AHDC1, CBX1, CBX3, ZNF264, SUV39H1, SUV39H2, BCL7A, KPNA2, AURKB, KPNA3, SMARCA2, ACTL6A, ZNF625, PPP2R5E, RPL5, WIZ, PMF1, SUZ12,
NARF, ZNF460, SENP7, ZNF568, ZNF689, ZNF585A, ZNF462, ZNF280D, ZNF764, POGZ, EHMT2, ZNF324, NIPBL, ZNF829, ZNF585B, ZNF747, ZFP82, SMARCA4, PPP2R5A, RPL26L1, CHAF1A, ZNF566, MAP7D3, IPO8, ZFP1,
ZNF649, EHMT1, RBBP7, ZNF274, ADNP, ZNF773, ZNF620, CBX5, LRIF1, ZNF45
